# box H/ACA snoRNP assembly

Organism: Xenopus laevis
Source: Gene Ontology annotations
Aspect: biological process
Evidence codes: IEA electronic annotation

The aggregation, arrangement and bonding together of proteins and a box H/ACA snoRNA to form a box H/ACA small nucleolar ribonucleoprotein (snoRNP) complex.

Genes annotated directly (2):
- shq1.L (SHQ1, H/ACA ribonucleoprotein assembly factor L homeolog): acts upstream of or within, IEA
- naf1.L (nuclear assembly factor 1 ribonucleoprotein L homeolog): acts upstream of or within, IEA

Identifier: GO:0000493
Synonyms: box H/ACA small nucleolar ribonucleoprotein complex assembly
Parent terms: is a small nucleolar ribonucleoprotein complex assembly
